Clostridium difficile colitis
Mus musculus, Rat Genome Database disease ontology annotations

A colitis characterized by an overgrowth of Clostridium difficile bacteria.

Identifier: DOID:0060185
Synonyms: antibiotic associated colitis; clostridium enterocolitis; pseudomembranous colitis; pseudomembranous enteritis; pseudomembranous enterocolitis
Parent terms: is a colitis; is a Enterocolitis; is a Clostridium Infections
Evidence codes: IEP expression pattern; IMP mutant phenotype

Genes annotated directly (2):
- Il23a (interleukin 23, alpha subunit p19): severity, IMP PMID:26455347
- Il33 (interleukin 33): severity, IMP PMID:32156806 | treatment, IEP PMID:32156806
